Disease: myopathy, lactic acidosis, and sideroblastic anemia 1
Species: Saccharomyces cerevisiae S288C
Database: Alliance of Genome Resources disease annotations
Description: A myopathy, lactic acidosis, and sideroblastic anemia that has material basis in homozygous or compound heterozygous mutation in PUS1 on 12q24.
Identifier: DOID:0111185
Synonyms: MLASA1; PUS1-RELATED CONDITION
Parent terms: is a myopathy, lactic acidosis, and sideroblastic anemia
Evidence codes: IEA electronic annotation

Associated genes (2):
- PUS1 (pseudouridine synthase PUS1): implicated via orthology, IEA based on PUS1 (Hsa), Pus1 (Mmu)
- PUS2 (pseudouridine synthase PUS2): implicated via orthology, IEA based on PUS1 (Hsa), Pus1 (Mmu)
